# microtubule plus-end binding (GO:0051010)

Organism: Mus musculus
Source: miEAA, GO Annotations indirect mature

microRNAs (46):
mmu-miR-101b-3p mmu-miR-1946a mmu-miR-449a-5p mmu-miR-144-3p mmu-miR-34c-5p mmu-miR-30e-5p mmu-miR-129-1-3p mmu-miR-1946b mmu-miR-129-2-3p mmu-miR-205-5p mmu-miR-466a-3p mmu-miR-1931 mmu-miR-7b-5p mmu-miR-449b mmu-miR-1298-5p mmu-miR-377-3p mmu-miR-26a-5p mmu-miR-136-5p mmu-miR-466d-3p mmu-let-7b-5p mmu-miR-3059-5p mmu-miR-34b-5p mmu-miR-17-5p mmu-miR-541-5p mmu-miR-129-5p
mmu-miR-298-5p mmu-miR-449c-5p mmu-miR-324-3p mmu-miR-363-5p mmu-miR-450b-5p mmu-miR-301b-3p mmu-miR-101a-3p mmu-miR-143-5p mmu-miR-223-3p mmu-miR-34a-5p mmu-miR-546 mmu-miR-3057-3p mmu-miR-677-5p mmu-miR-15a-5p mmu-miR-664-3p mmu-miR-9-5p mmu-miR-200a-3p mmu-miR-709 mmu-miR-200b-3p mmu-miR-425-5p mmu-miR-181a-5p
